hereditary thrombocytopenia and hematological cancer predisposition syndrome associated with RUNX1
Homo sapiens, GenCC gene-disease validity submissions

Identifier: MONDO:0100083

Genes (1):
- RUNX1 (RUNX family transcription factor 1): definitive (autosomal dominant, Ambry Genetics); strong (autosomal dominant, Genomics England PanelApp); strong (autosomal dominant, Labcorp Genetics (formerly Invitae)) PMID:18723428 PMID:24100448; strong (autosomal dominant, PanelApp Australia) PMID:10508512 PMID:11830488; 1 more
